Organism: Danio rerio
Source: Gene Ontology annotations
Aspect: biological process
Evidence codes: IBA biological aspect of ancestor; IEA electronic annotation; IMP mutant phenotype; ISS sequence or structural similarity

Genes annotated directly (6):
- coa3a (cytochrome C oxidase assembly factor 3a): involved in, IEA; ISS; IBA
- cox20 (cytochrome c oxidase assembly factor COX20): involved in, IEA; ISS; IBA
- ptpmt1 (protein tyrosine phosphatase mitochondrial 1): acts upstream of or within, IMP PMID:39279645
- sco2 (synthesis of cytochrome C oxidase 2): involved in, ISS; IBA
- tmem223 (transmembrane protein 223): involved in, ISS
- uqcc6 (ubiquinol-cytochrome c reductase complex assembly factor 6): involved in, ISS

Genes annotated directly: involved in, IEA; IBA (4):
coa4, smim20, coa3b, pet100

Genes annotated directly: involved in, IBA (4):
- coa1 (cytochrome C oxidase assembly factor 1)
- coa5 (cytochrome C oxidase assembly factor 5)
- cox18 (cytochrome c oxidase assembly factor COX18)
- sco1 (synthesis of cytochrome C oxidase 1)

GO term: mitochondrial respiratory chain complex IV assembly
The aggregation, arrangement and bonding together of a set of components to form respiratory chain complex IV (also known as cytochrome c oxidase) in the mitochondrial inner membrane.
Identifier: GO:0033617
Synonyms: mitochondrial cytochrome c oxidase assembly; mitochondrial cytochrome c oxidase complex assembly
Parent terms: is a respiratory chain complex IV assembly; is a mitochondrial respiratory chain complex assembly
